Set: TG(22:4(7Z,10Z,13Z,16Z)/18:2(9Z,12Z)/22:4(7Z,10Z,13Z,16Z))
Species: Homo sapiens
Database: Harmonizome dataset HMDB Metabolites of Enzymes
Link: http://www.hmdb.ca/metabolites/HMDB54775
Set type: metabolite
Association: protein-metabolite associations by manual literature curation
Measurement: association by literature curation

Genes (34):
- APOA1 (apolipoprotein A1)
- APOA4 (apolipoprotein A4)
- APOA5 (apolipoprotein A5)
- APOB (apolipoprotein B)
- APOC3 (apolipoprotein C3)
- APOE (apolipoprotein E)
- CD36 (CD36 molecule (CD36 blood group))
- CEL (carboxyl ester lipase)
- CES1 (carboxylesterase 1)
- CETP (cholesteryl ester transfer protein)
- CPT1A (carnitine palmitoyltransferase 1A)
- CPT1B (carnitine palmitoyltransferase 1B)
- CPT2 (carnitine palmitoyltransferase 2)
- DGAT1 (diacylglycerol O-acyltransferase 1)
- DGAT2 (diacylglycerol O-acyltransferase 2)
- LIPA (lipase A, lysosomal acid type)
- LIPC (lipase C, hepatic type)
- LIPE (lipase E, hormone sensitive type)
- LIPF (lipase F, gastric type)
- LIPG (lipase G, endothelial type)
- LPL (lipoprotein lipase)
- MGLL (monoglyceride lipase)
- MOGAT1 (monoacylglycerol O-acyltransferase 1)
- MOGAT2 (monoacylglycerol O-acyltransferase 2)
- MOGAT3 (monoacylglycerol O-acyltransferase 3)
- MTTP (microsomal triglyceride transfer protein)
- P4HB (prolyl 4-hydroxylase subunit beta)
- PLB1 (phospholipase B1)
- PNLIP (pancreatic lipase)
- PNLIPRP1 (pancreatic lipase related protein 1)
- PNLIPRP2 (pancreatic lipase related protein 2 (gene/pseudogene))
- PNPLA3 (patatin like domain 3, 1-acylglycerol-3-phosphate O-acyltransferase)
- PNPLA4 (patatin like domain 4, phospholipase and triacylglycerol lipase)
- SLC27A1 (solute carrier family 27 member 1)
